Organism: Homo sapiens
Source: miEAA, GO Annotations indirect mature

microRNAs (148):
hsa-miR-4533 hsa-miR-3202 hsa-miR-520g-3p hsa-miR-6838-3p hsa-miR-340-5p hsa-miR-181a-5p hsa-miR-888-5p hsa-let-7g-5p hsa-miR-6867-5p hsa-let-7a-5p hsa-miR-4787-3p hsa-miR-3662 hsa-miR-4781-3p hsa-miR-4747-5p hsa-miR-139-5p hsa-miR-548t-3p hsa-miR-202-3p hsa-let-7c-3p hsa-miR-363-3p hsa-miR-377-3p hsa-miR-7107-3p hsa-miR-186-5p hsa-miR-4435 hsa-miR-633 hsa-miR-3663-5p
hsa-miR-92b-3p hsa-miR-335-5p hsa-let-7c-5p hsa-miR-148b-3p hsa-miR-30c-5p hsa-miR-3119 hsa-miR-6831-5p hsa-miR-5589-3p hsa-miR-6077 hsa-miR-4662a-5p hsa-miR-4432 hsa-miR-30d-5p hsa-miR-6835-3p hsa-miR-3187-3p hsa-miR-190a-3p hsa-miR-484 hsa-let-7b-5p hsa-miR-223-5p hsa-miR-6834-5p hsa-miR-95-5p hsa-miR-5011-5p hsa-miR-5196-5p hsa-miR-30a-5p hsa-miR-197-3p hsa-miR-4684-3p
hsa-miR-548u hsa-miR-8070 hsa-miR-30e-5p hsa-miR-3145-5p hsa-miR-25-3p hsa-miR-7-5p hsa-miR-5087 hsa-miR-3155a hsa-miR-5196-3p hsa-miR-7-2-3p hsa-miR-6843-3p hsa-miR-26a-5p hsa-miR-198 hsa-miR-548ap-3p hsa-miR-4703-5p hsa-miR-4501 hsa-miR-569 hsa-miR-4666a-5p hsa-miR-6129 hsa-miR-876-3p hsa-miR-5688 hsa-miR-4698 hsa-miR-2681-5p hsa-miR-6130 hsa-miR-6133
hsa-miR-670-5p hsa-miR-6127 hsa-miR-6079 hsa-miR-4510 hsa-miR-4500 hsa-miR-6801-5p hsa-miR-495-3p hsa-miR-148b-5p hsa-miR-3188 hsa-miR-9500 hsa-miR-3927-3p hsa-miR-5695 hsa-miR-378a-5p hsa-miR-3126-5p hsa-miR-193b-5p hsa-miR-466 hsa-miR-1252-3p hsa-miR-588 hsa-miR-32-5p hsa-miR-3924 hsa-miR-4755-3p hsa-miR-3976 hsa-miR-4458 hsa-miR-369-3p hsa-miR-92a-3p
hsa-miR-6875-5p hsa-miR-30b-5p hsa-miR-489-3p hsa-let-7e-5p hsa-miR-6503-5p hsa-miR-4716-5p hsa-miR-548g-3p hsa-miR-1277-5p hsa-let-7i-5p hsa-miR-3973 hsa-miR-5680 hsa-miR-1-3p hsa-miR-574-5p hsa-miR-1303 hsa-miR-29b-1-5p hsa-miR-299-5p hsa-miR-4701-5p hsa-miR-6507-3p hsa-miR-580-5p hsa-miR-877-5p hsa-miR-520h hsa-miR-4527 hsa-miR-548s hsa-miR-98-5p hsa-miR-144-3p
hsa-miR-4793-5p hsa-miR-3170 hsa-miR-567 hsa-miR-6890-5p hsa-miR-7161-5p hsa-miR-3155b hsa-miR-6753-3p hsa-miR-3942-5p hsa-miR-4422 hsa-miR-548aa hsa-let-7d-5p hsa-miR-5590-3p hsa-miR-5587-5p hsa-miR-297 hsa-miR-411-5p hsa-miR-6848-3p hsa-miR-367-3p hsa-let-7f-5p hsa-miR-6855-5p hsa-miR-7-1-3p hsa-miR-142-5p hsa-miR-675-3p hsa-miR-483-5p

microRNA set: skeletal muscle thin filament assembly (GO:0030240)
